Disease: lissencephaly 7 with cerebellar hypoplasia
Species: Caenorhabditis elegans
Database: Alliance of Genome Resources disease annotations
Description: A lissencephaly characterized by lack of psychomotor development, facial dysmorphism, arthrogryposis, and early-onset intractable seizures resulting in death in infancy that has material basis in homozygous or compound heterozygous mutation in the CDK5 gene on chromosome 7q36.1.
Identifier: DOID:0112231
Synonyms: CDK5-RELATED CONDITION; LIS7
Parent terms: is a lissencephaly; is a autosomal recessive disease; is a cerebellar hypoplasia
Evidence codes: IEA electronic annotation

Associated genes (1):
- cdk-5 (Cyclin-dependent-like kinase 5): implicated via orthology, IEA based on CDK5 (Hsa), PHO85 (Sce)
